Gene list: KEGG_INOSITOL_PHOSPHATE_METABOLISM
Species: Homo sapiens
Database: MSigDB 2026.2.Hs, KEGG legacy pathways
Description: Inositol phosphate metabolism
Exact source: hsa00562

Members (54):
IPMK MINPP1 SYNJ2 PIP4K2C PLCB4 INPP5B PLCD1 PIP5K1C OCRL PIK3CB PI4KA INPP5J ALDH6A1 INPP5E INPPL1 PIK3CD PLCB2 MIOX IMPA2 INPP4B PLCD3 ITPKA ITPK1 SYNJ1 PLCG2
PIK3C3 IPPK PLCD4 INPP4A ITPKB PIK3C2G PLCB1 PLCZ1 PLCE1 PTEN PIP4K2B TPI1 PIK3CG PIK3C2B IMPA1 PLCG1 PIKFYVE INPP1 PI4KB PIP5K1B PLCB3 INPP5A ISYNA1 PIK3C2A INPP5K
CDIPT PIP5K1A PIP4K2A PIK3CA
